TG(18:2(9Z,12Z)/18:3(6Z,9Z,12Z)/22:5(4Z,7Z,10Z,13Z,16Z))
Homo sapiens, Harmonizome dataset HMDB Metabolites of Enzymes

Link: http://www.hmdb.ca/metabolites/HMDB52643
Set type: metabolite
Association: protein-metabolite associations by manual literature curation
Measurement: association by literature curation

Genes (34):
APOA1, APOA4, APOA5, APOB, APOC3, APOE, CD36, CEL, CES1, CETP, CPT1A, CPT1B, CPT2, DGAT1, DGAT2, LIPA, LIPC, LIPE, LIPF, LIPG, LPL, MGLL, MOGAT1, MOGAT2, MOGAT3,
MTTP, P4HB, PLB1, PNLIP, PNLIPRP1, PNLIPRP2, PNPLA3, PNPLA4, SLC27A1
